GO term: phosphatidylinositol 3-kinase regulator activity
Species: Canis lupus familiaris
Database: Gene Ontology annotations
Description: Modulates the activity of a phosphatidylinositol 3-kinase (PI3K). Regulatory subunits can link a PI3K catalytic subunit to upstream signaling events and help position the catalytic subunits close to their lipid substrates.
Identifier: GO:0035014
Synonyms: phosphoinositide 3-kinase regulator activity; PI3K regulator activity
Parent terms: is a kinase regulator activity
Child terms with annotated genes: phosphatidylinositol 3-kinase activator activity (1); phosphatidylinositol 3-kinase inhibitor activity (5)
Aspect: molecular function
Evidence codes: IBA biological aspect of ancestor; IEA electronic annotation

Genes annotated directly (3):
- WDR81 (WD repeat domain 81): enables, IBA; IEA
- WDR91 (WD repeat domain 91): enables, IBA; IEA
- ATG14 (autophagy related 14): enables, IBA; IEA

Further genes annotated to more specific terms (3):
- PIK3IP1 (phosphoinositide-3-kinase interacting protein 1)
- IRS2 (insulin receptor substrate 2)
- TRIM27 (tripartite motif containing 27)
